MSappp
Caenorhabditis elegans, Alliance of Genome Resources curated wild-type expression

embryonic cell

Identifier: WBbt:0006125
Parent terms: is a embryonic cell

Genes expressed here (5):
- egl-18 (Putative transcription factor egl-18): (Nematoda Life Stage, in situ reporter) PMID:11532911
- elt-6 (Transcription factor elt-6): (Nematoda Life Stage, in situ reporter) PMID:11532911
- hlh-2 (Helix-loop-helix protein hlh-2): (Nematoda Life Stage, immunohistochemistry) PMID:9187144
- lag-2 (Protein lag-2): (Nematoda Life Stage, in situ reporter) PMID:9012530
- med-1 (GATA-type domain-containing protein): (Nematoda Life Stage, in situ reporter) PMID:11463373
